Disease: Cardiac-valvular Ehlers-Danlos syndrome
Species: Homo sapiens
Database: Orphanet rare diseases and associated genes
Description: A rare form of Ehlers-Danlos syndrome (EDS) characterized by soft skin, skin hyperextensibility, easy bruisability, atrophic scar formation, joint hypermobility and severe, progressive cardiac valvular defects comprising mitral and/or aortic valve insufficiency.
Identifier: ORPHA:230851
Parent terms: is a Rare syndrome with cardiac malformations; is a Ehlers-Danlos syndrome

Associated genes (1):
- COL1A2 (collagen type I alpha 2 chain): disease-causing germline mutation(s), PMID:15077201 PMID:16816023
